Organism: Homo sapiens
Source: Harmonizome dataset HuBMAP ASCT+B Annotations
Set type: cell type
Association: gene-cell type associations from curated genetic association studies
Measurement: association by various assays and literature curation

Genes (8):
HLA-DRA, CD83, CD40, CD86, ITGAX, CD80, S100B, CD274

Gene set: Lymph node_CT1_Dendritic Cell
Link: http://purl.obolibrary.org/obo/CL_0000451
